Organism: Gallus gallus
Source: Gene Ontology annotations
Aspect: biological process
Evidence codes: IEA electronic annotation

Genes annotated directly (1):
- JAK1 (Janus kinase 1): involved in, IEA

Further genes annotated to more specific terms (2):
JAK3 STAT1

GO term: cellular response to interleukin-7
Any process that results in a change in state or activity of a cell (in terms of movement, secretion, enzyme production, gene expression, etc.) as a result of an interleukin-7 stimulus.
Identifier: GO:0098761
Synonyms: cellular response to IL-7
Parent terms: is a cellular response to cytokine stimulus; is a response to interleukin-7
Child terms with annotated genes: interleukin-7-mediated signaling pathway (2)
